# rhodopsin mediated signaling pathway (GO:0016056)

Organism: Drosophila melanogaster
Source: FlyEnrichr library GO Biological Process GeneRIF Predicted zscore
Set type: genes predicted for the term from their co-expression with genes already linked to it

Genes (108):
- Rab3 (Rab3)
- Ggamma1 (G protein gamma subunit 1)
- Tusp (tusp)
- Aplip1 (APPL-interacting protein 1)
- comt (comatose)
- Loxl2 (Lysyl oxidase-like 2)
- Mob2 (Mob2)
- stops (slow termination of phototransduction)
- Nrx-1 (Neurexin 1)
- norpA (no receptor potential A)
- app (approximated)
- tim (timeless)
- Rh6 (Rhodopsin 6)
- CASK (CASK)
- Cds (CDP-diacylglycerol synthase)
- Mhcl (Myosin heavy chain-like)
- ninaE (neither inactivation nor afterpotential E)
- rut (rutabaga)
- nwk (nervous wreck)
- Nep3 (Neprilysin 3)
- Idgf4 (Imaginal disc growth factor 4)
- Rh5 (Rhodopsin 5)
- ltl (larval translucida)
- repo (reversed polarity)
- Acsl (Acyl-CoA synthetase long-chain)
- Ace (Acetylcholine esterase)
- Lar (Leukocyte-antigen-related-like)
- cry (cryptochrome)
- Lrrk (Leucine-rich repeat kinase)
- nSyb (neuronal Synaptobrevin)
- eas (easily shocked)
- lqf (liquid facets)
- Arr2 (Arrestin 2)
- tsl (torso-like)
- Lpin (Lipin)
- rdgB (retinal degeneration B)
- anchor (anchor)
- Galphaq (G protein alpha subunit q)
- ths (thisbe)
- Syn (Synapsin)
- Cadps (Calcium-dependent secretion activator)
- retinin (retinin)
- stmA (stambha A)
- Pph13 (PvuII-PstI homology 13)
- Lgr1 (Leucine-rich repeat-containing G protein-coupled receptor 1)
- Syt1 (Synaptotagmin 1)
- Nep4 (Neprilysin 4)
- chp (chaoptin)
- e (ebony)
- trp (transient receptor potential)
- futsch (futsch)
- sgg (shaggy)
- wit (wishful thinking)
- dsb (debris buster)
- cpx (complexin)
- Pkn (Protein kinase N)
- Dfd (Deformed)
- CarT (Carcinine transporter)
- Rh7 (Rhodopsin 7)
- brp (bruchpilot)
- gl (glass)
- eys (eyes shut)
- shi (shibire)
- Actbeta (Activin-beta)
- Synj (Synaptojanin)
- Appl (beta amyloid protein precursor-like)
- Ank2 (Ankyrin 2)
- slgA (sluggish A)
- Synd (Syndapin)
- Sidpn (similar to Deadpan)
- Pdfr (Pigment-dispersing factor receptor)
- SPE (Spatzle-Processing Enzyme)
- wnd (wallenda)
- Sik2 (Salt-inducible kinase 2)
- unc-104 (uncoordinated-104)
- dlg1 (discs large 1)
- trpl (transient receptor potential-like)
- Pde6 (Phosphodiesterase 6)
- qvr (quiver)
- Amph (Amphiphysin)
- rtp (retinophilin)
- bdl (borderless)
- t (tan)
- Wdr62 (WD repeat domain 62)
- sdt (stardust)
- nec (necrotic)
- Shal (Shaker cognate l)
- inaD (inactivation no afterpotential D)
- Pdh (Photoreceptor dehydrogenase)
- List (Lithium-inducible SLC6 transporter)
- Cow (Carrier of Wingless)
- Adh (Alcohol dehydrogenase)
- Vha100-1 (Vacuolar H[+] ATPase 100kD subunit 1)
- Syt4 (Synaptotagmin 4)
- unc-13 (unc-13)
- ninaC (neither inactivation nor afterpotential C)
- bchs (blue cheese)
- tau (tau)
- ninaB (neither inactivation nor afterpotential B)
- Fbxl4 (F box and leucine-rich-repeat gene 4)
- crc (cryptocephal)
- Oamb (Octopamine receptor in mushroom bodies)
- Hs3st-A (Heparan sulfate 3-O sulfotransferase-A)
- Culd (CUB and LDLa domain)
- per (period)
- Schip1 (Schwannomin interacting protein 1)
- Usp8 (Ubiquitin specific protease 8)
- Irk2 (Inwardly rectifying potassium channel 2)
